Trypanosomiasis
Homo sapiens, DisGeNET, all sources

UMLS: C0041227
Class: Disease or Syndrome

Score 0.3 or more (1):
- APOL1 (apolipoprotein L1)

Score 0.1 to 0.3 (4):
- A2M (alpha-2-macroglobulin)
- ADA (adenosine deaminase)
- BCHE (butyrylcholinesterase)
- IL4 (interleukin 4)

Score below 0.1, mostly text-mined (18):
- TMPRSS11D (transmembrane serine protease 11D)
- ACHE (acetylcholinesterase (Yt blood group))
- ALB (albumin)
- EPO (erythropoietin)
- HP (haptoglobin)
- HPR (haptoglobin-related protein)
- HSP90AA1 (heat shock protein 90 alpha family class A member 1)
- IL10 (interleukin 10)
- MSR1 (macrophage scavenger receptor 1)
- MTAP (methylthioadenosine phosphorylase)
- MT-CYB (mitochondrially encoded cytochrome b)
- PEX14 (peroxisomal biogenesis factor 14)
- TPH1 (tryptophan hydroxylase 1)
- PEX3 (peroxisomal biogenesis factor 3)
- SRA1 (steroid receptor RNA activator 1)
- APBB3 (amyloid beta precursor protein binding family B member 3)
- TBR1 (T-box brain transcription factor 1)
- MIF-AS1 (MIF antisense RNA 1)
